Organism: Homo sapiens
Source: Alliance of Genome Resources disease annotations
Evidence codes: IAGP association of genotype and phenotype; IEA electronic annotation

Associated genes (5):
- CPS1 (carbamoyl-phosphate synthase 1): implicated, IAGP PMID:11407344
- FOXF1 (forkhead box F1): implicated, IAGP | implicated via orthology, IEA based on Foxf1 (Mmu)
- ITGAM (integrin subunit alpha M): implicated, IAGP PMID:32054482
- NOS3 (nitric oxide synthase 3): implicated via orthology, IEA based on Nos3 (Mmu)
- PTEN (phosphatase and tensin homolog): implicated via orthology, IEA based on Pten (Mmu)

Disease: persistent fetal circulation syndrome
A syndrome of persistent PULMONARY HYPERTENSION in the newborn infant (INFANT, NEWBORN) without demonstrable HEART DISEASES. This neonatal condition can be caused by severe pulmonary vasoconstriction (reactive type), hypertrophy of pulmonary arterial muscle (hypertrophic type), or abnormally developed pulmonary arterioles (hypoplastic type). The newborn patient exhibits CYANOSIS and ACIDOSIS due to the persistence of fetal circulatory pattern of right-to-left shunting of blood through a patent ductus arteriosus (DUCTUS ARTERIOSUS, PATENT) and at times a patent foramen ovale (FORAMEN OVALE, PATENT).
Identifier: DOID:13042
Synonyms: ACD MPV; ACDMPV; alveolar capillary dysplasia; alveolar capillary dysplasia with misalignment of pulmonary veins; Alveolar Capillary Dysplasia With Misalignment Of Pulmonary Veins And Other Congenital Anomalies; ALVEOLAR CAPILLARY DYSPLASIA WITH PULMONARY VENOUS MISALIGNMENT
Parent terms: is a syndrome; is a pulmonary hypertension; is a Infant, Newborn, Diseases
